Gene class: Favorable prognostic genes in Breast Invasive Carcinoma (TCGA)
Species: Homo sapiens
Database: Human Protein Atlas

Genes (270):
- TRDV1 (T cell receptor delta variable 1): (potential, p 3.22e-4)
- CST7: (potential, p 7.88e-4)
- BEGAIN (brain enriched guanylate kinase associated): (potential, p 1.57e-4)
- IL24: (potential, p 5.46e-4)
- SLC7A4: (potential, p 2.63e-4)
- SERPINA1: (potential, p 7.55e-5)
- BRINP1 (BMP/retinoic acid inducible neural specific 1): (potential, p 1.38e-4)
- IGKV3OR2-268: (potential, p 1.56e-4)
- GZMK: (potential, p 9.32e-4)
- PIGR: (potential, p 5.99e-5)
- CCDC24: (potential, p 9.32e-4)
- LARP6: (potential, p 7.89e-4)
- RIC3 (RIC3 acetylcholine receptor chaperone): (potential, p 6.40e-4)
- NTRK3: (potential, p 6.86e-4)
- PIP5K1B: (potential, p 8.70e-4)
- SLC60A1: (potential, p 5.12e-4)
- CYP24A1 (cytochrome P450 family 24 subfamily A member 1): (potential, p 1.91e-8)
- HLA-DRA: (potential, p 1.77e-4)
- ALKAL2: (potential, p 5.06e-4)
- IGLV3-21: (potential, p 9.94e-4)
- IGLV1-36 (immunoglobulin lambda variable 1-36): (potential, p 6.18e-5)
- IGLV1-51: (potential, p 3.19e-4)
- PCSK6: (potential, p 8.89e-4)
- TRBV4-1: (potential, p 1.39e-4)
- CXCL9: (potential, p 8.32e-4)
- IGKV3D-15: (potential, p 3.90e-5)
- CYP4F11: (potential, p 8.37e-5)
- SELL: (potential, p 7.41e-4)
- APOBEC3G: (potential, p 3.19e-4)
- IGLC1: (potential, p 3.49e-5)
- PSME1: (potential, p 1.19e-4)
- FREM1 (FRAS1 related extracellular matrix 1): (potential, p 1.29e-4)
- IGLV3-16: (potential, p 1.91e-4)
- GPR18: (validated, p 2.83e-5)
- IGKJ2: (potential, p 1.37e-4)
- IGKV1-16: (potential, p 2.40e-5)
- IGKV1-6: (potential, p 8.13e-6)
- IGFLR1: (potential, p 6.28e-4)
- IGHV3-49: (potential, p 3.42e-4)
- TIPARP: (potential, p 3.63e-4)
- KRTCAP3: (potential, p 1.67e-4)
- IFNLR1: (potential, p 3.03e-4)
- IGLC3: (potential, p 7.64e-5)
- IGKV3-20: (potential, p 8.23e-5)
- IGKV1-5: (potential, p 3.61e-5)
- ELOVL2: (potential, p 3.02e-4)
- STAT4: (potential, p 3.11e-5)
- IGKV1OR2-108: (potential, p 3.70e-6)
- ROPN1B: (potential, p 4.98e-4)
- ALDH3A1: (potential, p 5.12e-5)
- TMEM71: (potential, p 3.51e-4)
- CR2: (potential, p 6.18e-4)
- MYEOV: (potential, p 1.36e-4)
- IGKV1-37: (potential, p 1.19e-4)
- CCDC28B: (potential, p 9.05e-4)
- SH3BP5: (potential, p 2.74e-4)
- GJB3 (gap junction protein beta 3): (potential, p 7.25e-4)
- PSME2: (potential, p 3.99e-4)
- DEF6: (validated, p 1.16e-4)
- IGKC: (potential, p 3.27e-4)
- CTSW: (potential, p 8.49e-5)
- PLGRKT: (potential, p 7.31e-4)
- IGLV9-49: (potential, p 9.90e-5)
- FOXQ1: (potential, p 3.84e-4)
- CXCL16: (potential, p 7.87e-4)
- TACR1: (potential, p 7.18e-4)
- IGLV3-1: (potential, p 2.68e-4)
- IGLC2: (potential, p 6.65e-6)
- RPL10: (potential, p 6.64e-4)
- TRAV21: (potential, p 6.47e-4)
- MFSD6L: (potential, p 5.95e-4)
- CD52: (potential, p 4.16e-4)
- UBE2L6: (potential, p 1.21e-4)
- MS4A1: (validated, p 3.10e-4)
- ENSG00000281179: (potential, p 7.49e-4)
- RPL29: (potential, p 6.22e-4)
- NEFH: (potential, p 8.54e-6)
- MAL: (potential, p 5.92e-4)
- GIMAP2: (potential, p 8.01e-4)
- NFKBIE: (potential, p 1.58e-4)
- IGHV4-61: (potential, p 4.41e-4)
- SLAIN1: (potential, p 3.54e-5)
- SYT8 (synaptotagmin 8): (potential, p 1.77e-4)
- IGHV3-20: (potential, p 6.37e-6)
- PHF7: (potential, p 6.51e-4)
- IGLV3-25 (immunoglobulin lambda variable 3-25): (potential, p 1.29e-4)
- TP63 (tumor protein p63): (potential, p 5.55e-5)
- MIA (MIA SH3 domain containing): (potential, p 2.88e-4)
- EGR2: (potential, p 7.46e-4)
- FCRLA: (potential, p 5.77e-4)
- TRDC: (potential, p 1.25e-4)
- BPI: (potential, p 7.63e-4)
- CD48: (potential, p 5.81e-4)
- IGLJ2: (potential, p 5.28e-4)
- C6orf141: (potential, p 2.26e-4)
- SEPTIN1: (potential, p 7.79e-4)
- IGHV3-30: (potential, p 2.75e-4)
- IGLV3-9: (potential, p 2.42e-5)
- IGHM: (potential, p 7.49e-4)
- RILP: (potential, p 3.98e-4)
- FGFBP1: (potential, p 6.48e-4)
- IGKV2D-24: (potential, p 1.43e-4)
- MALRD1: (potential, p 2.91e-4)
- TNIP1: (potential, p 6.41e-4)
- CCL19: (potential, p 1.50e-4)
- SOCS3: (potential, p 3.14e-4)
- BCL2L14: (potential, p 4.93e-4)
- SAV1: (potential, p 6.99e-4)
- ARID5A: (potential, p 4.04e-4)
- SLC28A3: (potential, p 8.35e-4)
- STOX1 (storkhead box 1): (potential, p 4.37e-4)
- SPIB: (potential, p 6.72e-4)
- EGR3: (potential, p 4.12e-4)
- SPOCK2 (SPARC (osteonectin), cwcv and kazal like domains proteoglycan 2): (potential, p 8.92e-4)
- IGHV1-2: (potential, p 2.68e-4)
- IL27RA: (potential, p 9.04e-6)
- IGHV3-64D: (potential, p 9.41e-4)
- BATF (basic leucine zipper ATF-like transcription factor): (potential, p 6.38e-4)
- HLA-DOB: (potential, p 3.44e-4)
- FCRL5: (potential, p 4.47e-4)
- CD6: (potential, p 2.12e-4)
- BCL11B: (potential, p 7.66e-5)
- IGHV4-28: (potential, p 4.92e-4)
- GPR171: (potential, p 2.18e-4)
- IGHA1: (potential, p 1.77e-5)
- IGKV1D-13: (potential, p 1.03e-6)
- IGKV3D-11: (potential, p 1.25e-4)
- CA3: (potential, p 2.01e-4)
- TLN2: (potential, p 1.77e-4)
- APOBEC3D: (potential, p 4.90e-4)
- IGKV6D-21: (potential, p 4.19e-6)
- POLR1E: (potential, p 7.16e-4)
- KLHDC7B: (potential, p 8.65e-4)
- IGLV7-43: (potential, p 1.68e-5)
- IGKJ5: (potential, p 9.44e-4)
- IGKJ1: (potential, p 1.76e-6)
- ROPN1L (rhophilin associated tail protein 1 like): (potential, p 2.74e-4)
- IL17B: (potential, p 3.34e-4)
- TRBV3-1: (potential, p 1.70e-4)
- KRT14: (potential, p 1.36e-4)
- TBC1D10C: (potential, p 4.14e-4)
- TTC39C: (potential, p 1.53e-6)
- IGKV2-28: (potential, p 4.22e-4)
- CD3D (CD3 delta subunit of T-cell receptor complex): (potential, p 3.36e-4)
- CD3E (CD3 epsilon subunit of T-cell receptor complex): (potential, p 1.61e-4)
- STC2: (potential, p 5.97e-4)
- CD69 (CD69 molecule): (potential, p 3.45e-4)
- CDRT4: (potential, p 4.96e-4)
- TFPI2: (potential, p 5.09e-5)
- IGKV2D-40: (potential, p 1.18e-5)
- TNFRSF17: (potential, p 4.93e-6)
- MZB1: (potential, p 5.58e-4)
- IGKV1-9: (potential, p 2.09e-8)
- IGKV6-21: (potential, p 8.09e-5)
- RNF150: (potential, p 6.71e-4)
- IGHV3-35 (immunoglobulin heavy variable 3-35 (non-functional)): (potential, p 5.52e-4)
- SLC27A6: (potential, p 7.92e-5)
- IGLV2-8: (potential, p 3.42e-4)
- JUND: (potential, p 8.05e-4)
- PROSER2: (potential, p 3.19e-4)
- RPL27A (ribosomal protein L27a): (potential, p 1.96e-4)
- MATK: (potential, p 3.81e-4)
- TLR10 (toll like receptor 10): (potential, p 2.61e-4)
- CXCL2: (validated, p 7.80e-5)
- TRAV26-2: (potential, p 9.95e-4)
- SVOPL: (potential, p 1.87e-4)
- TIPE2: (potential, p 4.88e-4)
- RAC2: (potential, p 2.47e-4)
- IGHV4-59: (potential, p 7.85e-5)
- CXCL1: (potential, p 2.36e-4)
- SNX22: (potential, p 1.47e-4)
- SH2D2A: (potential, p 8.33e-4)
- TNFRSF18: (potential, p 5.58e-4)
- ZNF385B: (potential, p 1.37e-5)
- BEX1: (potential, p 3.72e-4)
- UBA7: (potential, p 1.42e-4)
- C1orf226: (potential, p 4.90e-4)
- KLRK1: (potential, p 2.53e-4)
- KRT17: (potential, p 3.36e-4)
- IGKV3-7 (immunoglobulin kappa variable 3-7 (non-functional)): (potential, p 5.56e-4)
- CYP27A1: (potential, p 3.65e-4)
- PLEKHA4: (potential, p 2.77e-4)
- NPY5R: (potential, p 6.40e-6)
- REEP2: (potential, p 1.40e-4)
- TRAV8-3: (potential, p 6.13e-4)
- IGHJ1: (potential, p 1.35e-4)
- IGLV1-40: (potential, p 6.30e-4)
- RPS29: (potential, p 5.18e-4)
- IFI27L1: (potential, p 6.80e-4)
- CD19 (CD19 molecule): (potential, p 7.75e-5)
- MYBPC1: (potential, p 1.60e-4)
- IGKV2-30: (potential, p 9.06e-6)
- IGHV3-13: (potential, p 5.42e-5)
- NAGS: (potential, p 4.60e-4)
- IGLV2-23 (immunoglobulin lambda variable 2-23): (potential, p 1.36e-4)
- RAB39B: (potential, p 5.90e-4)
- CD79A (CD79a molecule): (potential, p 4.61e-6)
- CST1: (potential, p 7.61e-4)
- ZFHX2: (potential, p 3.01e-4)
- SBSPON: (potential, p 7.47e-4)
- LAMB3: (potential, p 8.76e-4)
- TRBV12-3: (potential, p 1.62e-4)
- SLC5A8: (potential, p 4.80e-4)
- NPY1R: (potential, p 3.27e-5)
- IGLV2-18: (potential, p 1.10e-4)
- TRAF3IP3: (potential, p 3.08e-5)
- IGHV4-30-2 (immunoglobulin heavy variable 4-30-2): (potential, p 1.58e-4)
- PVRIG: (potential, p 7.11e-5)
- TRAV8-4: (potential, p 3.18e-4)
- PYHIN1 (pyrin and HIN domain family member 1): (potential, p 7.82e-5)
- KRT5: (potential, p 1.32e-4)
- IGKV1-27: (potential, p 7.34e-7)
- CLIC6: (potential, p 1.10e-4)
- IGHV1OR15-1 (immunoglobulin heavy variable 1/OR15-1 (non-functional)): (potential, p 7.49e-4)
- TESPA1: (potential, p 3.07e-5)
- KYAT3: (potential, p 4.76e-5)
- POU2AF1: (potential, p 1.93e-5)
- NFKBIA (NFKB inhibitor alpha): (potential, p 5.58e-4)
- IGKV1D-42: (potential, p 4.99e-5)
- PTPRZ1: (potential, p 5.25e-6)
- IGKV2-40: (potential, p 5.92e-5)
- IGLJ3: (potential, p 7.82e-5)
- IGKV1-12: (potential, p 5.72e-5)
- IGKV2D-29: (potential, p 3.86e-5)
- PTCH2: (potential, p 3.51e-4)
- POLR1D: (potential, p 8.01e-4)
- TRAV12-3: (potential, p 2.09e-4)
- IGLV6-57: (potential, p 3.05e-6)
- CIRBP: (potential, p 7.99e-4)
- IGKV1D-39: (potential, p 3.58e-4)
- ALKBH2: (potential, p 9.63e-5)
- IGLV3-19: (potential, p 4.91e-4)
- IGKJ3: (potential, p 7.61e-6)
- FABP7: (potential, p 1.58e-4)
- ZNF853: (validated, p 3.57e-4)
- CD1A: (potential, p 6.98e-5)
- IGLV8-61: (potential, p 1.65e-5)
- KRT15: (potential, p 5.79e-4)
- CD247 (CD247 molecule): (potential, p 3.28e-4)
- CD40LG: (potential, p 2.15e-4)
- IGLV1-44: (potential, p 8.54e-4)
- CEBPD: (potential, p 3.33e-4)
- IGLV4-69: (potential, p 5.85e-5)
- KLRB1: (potential, p 8.92e-5)
- COL17A1: (potential, p 1.86e-5)
- IGKV4-1: (potential, p 2.30e-4)
- LGR6: (potential, p 7.82e-4)
- GZMA: (potential, p 4.48e-4)
- TRBV29-1: (potential, p 8.46e-4)
- IGLV10-54: (potential, p 1.66e-4)
- TNFSF11: (potential, p 2.24e-4)
- IGHV3OR16-8: (potential, p 4.04e-4)
- FAM117A: (potential, p 5.43e-4)
- IGLV7-46 (immunoglobulin lambda variable 7-46): (potential, p 4.11e-6)
- IGHV3-38: (potential, p 3.58e-7)
- CD74: (potential, p 9.48e-5)
- IGHV3-43: (potential, p 1.97e-4)
- CLSTN3: (potential, p 4.85e-4)
- IGLV3-12 (immunoglobulin lambda variable 3-12): (potential, p 3.83e-4)
- AKAP19: (potential, p 8.83e-6)
- IGHD: (potential, p 3.91e-6)
- DAPL1: (potential, p 1.87e-6)
- JCHAIN: (potential, p 1.61e-5)
- KLK10: (potential, p 3.27e-4)
- IGLV1-50 (immunoglobulin lambda variable 1-50 (non-functional)): (potential, p 7.37e-4)
- TFEB (transcription factor EB): (potential, p 9.05e-4)
- ROPN1: (potential, p 3.19e-4)
- IGKV2-24: (potential, p 5.03e-7)
- PLAC8: (potential, p 4.48e-5)
- MAP2K6: (potential, p 1.01e-4)
